Gene list: MG(0:0/14:1(9Z)/0:0)
Species: Homo sapiens
Database: Harmonizome dataset HMDB Metabolites of Enzymes
Link: http://www.hmdb.ca/metabolites/HMDB11531
Set type: metabolite
Association: protein-metabolite associations by manual literature curation
Measurement: association by literature curation

Genes (8):
MOGAT1, MGLL, ENPP6, MOGAT3, ACP6, AGK, MOGAT2, LIPE
